# Histiocytosis Haematophagic

Organism: Homo sapiens
Source: Harmonizome dataset DisGeNET Gene-Disease Associations
Set type: disease
Association: gene-disease associations curated from genetic association studies
Measurement: genetic association by data aggregation from genome-wide association and other genetic association studies

Genes (36):
- HMOX1 (heme oxygenase 1)
- ERG (ETS transcription factor ERG)
- MS4A1 (membrane spanning 4-domains A1)
- TNF (tumor necrosis factor)
- NOS1 (nitric oxide synthase 1)
- HAVCR2 (hepatitis A virus cellular receptor 2)
- SLC7A7 (solute carrier family 7 member 7)
- MRTFA (myocardin related transcription factor A)
- STX11 (syntaxin 11)
- IL2 (interleukin 2)
- KAT6A (lysine acetyltransferase 6A)
- GATA2 (GATA binding protein 2)
- IL18 (interleukin 18)
- CD1A (CD1a molecule)
- NCOA2 (nuclear receptor coactivator 2)
- FUS (FUS DNA/RNA binding protein)
- IFNG (interferon gamma)
- CD163 (CD163 molecule)
- ALB (albumin)
- IL12RB1 (interleukin 12 receptor subunit beta 1)
- UNC13D (unc-13 homolog D)
- NAAA (N-acylethanolamine acid amidase)
- GZMB (granzyme B)
- RAB27A (RAB27A, member RAS oncogene family)
- LIAT1 (ligand of ATE1)
- SH2D1A (SH2 domain containing 1A)
- RBM15 (RNA binding motif protein 15)
- SIRPA (signal regulatory protein alpha)
- TMEM201 (transmembrane protein 201)
- STXBP2 (syntaxin binding protein 2)
- NOS2 (nitric oxide synthase 2)
- IL18BP (interleukin 18 binding protein)
- F2RL1 (F2R like trypsin receptor 1)
- PRF1 (perforin 1)
- NCAM1 (neural cell adhesion molecule 1)
- KRT20 (keratin 20)

Link: https://www.disgenet.org/browser/0/1/0/C0876991
